Gene list: PMC3470785-NIHMS377161-supplement-3.pdf-629-ZNF696 ZNF696
Species: Homo sapiens
Database: Enrichr library Rummagene transcription factors
Study: PMC3470785
Set type: gene sets mined from supplementary tables of open-access papers
Resource: https://rummagene.com/

Genes (42):
- ABI3 (ABI family member 3)
- ABLIM3 (actin binding LIM protein family member 3)
- AGGF1 (angiogenic factor with G-patch and FHA domains 1)
- AP1G2 (adaptor related protein complex 1 subunit gamma 2)
- CEACAM1 (CEA cell adhesion molecule 1)
- CEACAM5 (CEA cell adhesion molecule 5)
- CEACAM6 (CEA cell adhesion molecule 6)
- CEACAM7 (CEA cell adhesion molecule 7)
- COASY (Coenzyme A synthase)
- DRD3 (dopamine receptor D3)
- EBAG9 (estrogen receptor binding site associated antigen 9)
- FBXO38 (F-box protein 38)
- GASK1B (golgi associated kinase 1B)
- MRGBP (MRG domain binding protein)
- MRPS18A (mitochondrial ribosomal protein S18A)
- MTPAP (mitochondrial poly(A) polymerase)
- NFIC (nuclear factor I C)
- NTRK1 (neurotrophic receptor tyrosine kinase 1)
- OR10H3 (olfactory receptor family 10 subfamily H member 3)
- OR10H4 (olfactory receptor family 10 subfamily H member 4)
- OSBPL5 (oxysterol binding protein like 5)
- PBXIP1 (PBX homeobox interacting protein 1)
- PDIK1L (PDLIM1 interacting kinase 1 like)
- PLEKHO2 (pleckstrin homology domain containing O2)
- PSG1 (pregnancy specific beta-1-glycoprotein 1)
- PSG3 (pregnancy specific beta-1-glycoprotein 3)
- PSG4 (pregnancy specific beta-1-glycoprotein 4)
- PSG6 (pregnancy specific beta-1-glycoprotein 6)
- PSG7 (pregnancy specific beta-1-glycoprotein 7)
- PSG8 (pregnancy specific beta-1-glycoprotein 8)
- PSG9 (pregnancy specific beta-1-glycoprotein 9)
- PTGER2 (prostaglandin E receptor 2)
- RASGRP2 (RAS guanyl releasing protein 2)
- RRAGA (Ras related GTP binding A)
- RSPO3 (R-spondin 3)
- SCUBE1 (signal peptide, CUB domain and EGF like domain containing 1)
- SEMA6C (semaphorin 6C)
- SLBP (stem-loop histone mRNA binding protein)
- SUPT16H (SPT16 homolog, facilitates chromatin remodeling subunit)
- TESK2 (testis associated actin remodelling kinase 2)
- TULP1 (TUB like protein 1)
- UFD1 (ubiquitin recognition factor in ER associated degradation 1)
